Organism: Danio rerio
Source: FishEnrichr library Phenotype GeneRIF Predicted zscore
Set type: genes predicted for the term from their co-expression with genes already linked to it

Genes (50):
six3b, kif1b, ndrg4, opn1lw1, appa, gnb5b, gjd2b, lhx4, cntn1b, rho, hs3st3l, clstn1, gatd3l, bsx, nrl, rbp3, eno2, inab, mlc1, six7, opn1sw2, gnb1a, ndrg1b, rhol, bhlhe22,
gja10b, nme2a, camk1gb, guca1ab.1, snap25a, chrna6, appb, prnpa, fez1, opn1lw2, inaa, thrb, crhb, elovl4b, lrp2a, crb1, guca1c, gabrb2a, vamp2, opn4.1, tph2, nr2e3, slc17a7a, cobl, kitb

Gene list: epiphysis
